Curated Gene Ontology annotations of one organism
Evidence codes: IMP mutant phenotype

olfactory receptor activity (molecular function, GO:0004984)
- Orco (Odorant receptor coreceptor): enables, IMP PMID:28802043

antennal development (biological process, GO:0007469)
- Orco: involved in, IMP PMID:28802043

detection of chemical stimulus involved in sensory perception of smell (biological process, GO:0050911)
- Orco: involved in, IMP PMID:28802043

detection of pheromone (biological process, GO:0043695)
- Orco: involved in, IMP PMID:28802043

mating behavior (biological process, GO:0007617)
- Orco: involved in, IMP PMID:28802043

olfactory behavior (biological process, GO:0042048)
- Orco: involved in, IMP PMID:28802043

response to pheromone (biological process, GO:0019236)
- Orco: involved in, IMP PMID:28802043

social behavior (biological process, GO:0035176)
- Orco: involved in, IMP PMID:28802043

Organism: Harpegnathos saltator
